Organism: Rattus norvegicus
Source: miEAA, MirGeneDB node family precursor

microRNAs (89):
rno-mir-194-2, rno-mir-128-2, rno-mir-451, rno-mir-143, rno-mir-19a, rno-mir-140, rno-mir-138-1, rno-mir-23a, rno-mir-208b, rno-mir-128-1, rno-mir-181b-2, rno-mir-30b, rno-mir-30a, rno-mir-148a, rno-mir-202, rno-mir-18a, rno-mir-146b, rno-mir-142, rno-mir-152, rno-mir-551b, rno-mir-218a-2, rno-mir-20a, rno-mir-30c-2, rno-mir-24-1, rno-mir-19b-2,
rno-mir-93, rno-mir-30e, rno-mir-204, rno-mir-338, rno-mir-499, rno-mir-181a-2, rno-mir-211, rno-mir-199a, rno-mir-292, rno-mir-802, rno-mir-181c, rno-mir-106b, rno-mir-301a, rno-mir-295-2, rno-mir-205, rno-mir-455, rno-mir-290, rno-mir-146a, rno-mir-130a, rno-mir-222, rno-mir-203a, rno-mir-144, rno-mir-30c-1, rno-mir-293, rno-mir-875,
rno-mir-17-1, rno-mir-181b-1, rno-mir-27b, rno-mir-223, rno-mir-30d, rno-mir-23b, rno-mir-130b, rno-mir-194-1, rno-mir-27a, rno-mir-26a, rno-mir-24-2, rno-mir-101b, rno-mir-294, rno-mir-147, rno-mir-138-2, rno-mir-291b, rno-mir-221, rno-mir-20b, rno-mir-19b-1, rno-mir-17-2, rno-mir-21, rno-mir-145, rno-mir-3065, rno-mir-218a-1, rno-mir-155,
rno-mir-208a, rno-mir-301b, rno-mir-192, rno-mir-181d, rno-mir-26b, rno-mir-295-1, rno-mir-148b, rno-mir-181a-1, rno-mir-212, rno-mir-215, rno-mir-291a, rno-mir-132, rno-mir-122, rno-mir-101a

microRNA set: Vertebrata
